GO term: olfactory bulb axon guidance
Species: Drosophila melanogaster
Database: Gene Ontology annotations
Description: The process in which the migration of an axon growth cone of a neuron in the olfactory bulb is directed to its target in the brain in response to a combination of attractive and repulsive cues.
Identifier: GO:0071678
Synonyms: olfactory bulb axon pathfinding
Parent terms: is a axon guidance
Aspect: biological process
Evidence codes: IMP mutant phenotype

Genes annotated directly (3):
- PlexB (Plexin B): involved in, IMP PMID:23719164
- Sema2b (Semaphorin 2b): involved in, IMP PMID:23719164
- Sema2a (Semaphorin 2a): involved in, IMP PMID:23719164
